Organism: Caenorhabditis elegans
Source: WormEnrichr library GO Biological Process GeneRIF Predicted zscore
Set type: genes predicted for the term from their co-expression with genes already linked to it

Genes (200):
abts-3, acy-1, acy-2, aex-3, apt-9, arcp-1, atgp-1, B0198.3, bam-2, bug-1, C29H12.6, cah-2, cal-4, camt-1, ccb-1, cdka-1, cest-19, cfi-1, cha-1, che-12, che-2, che-3, cka-2, ckk-1, ckr-2,
cla-1, clh-2, clip-1, cmk-1, cpna-5, ctbp-1, cutl-26, daf-19, daf-5, dep-1, dgk-1, dgk-3, dgk-5, DH11.5, dmsr-8, dop-5, dyc-1, egl-19, egl-2, egl-30, exc-7, exp-2, F07A5.4, F10E7.9, F21D12.3,
F28E10.1, F32B5.7, F33G12.6, F54E4.3, F54G2.1, F57C7.4, fmil-1, frm-3, frm-8, gar-2, gbb-1, gbb-2, gfrl-1, glc-3, glr-1, glr-5, gogo-1, gpa-7, gpr-158, grk-1, H01G02.3, H10E21.5, H11E01.3, hda-4, hif-1,
hlh-30, ida-1, ilcr-1, inpp-1, inx-1, jac-1, jip-1, jnk-1, jph-1, K02F2.5, K05F1.6, K09F5.6, kcnl-1, kcnl-3, kin-1, kin-29, kvs-2, lad-2, ldb-1, lev-10, lgc-39, lge-1, lim-4, lin-14, lin-59,
lntl-1, madd-2, madd-4, mapk-15, marc-5, max-1, mfsd-6, miz-1, mpz-1, nca-2, ncam-1, ncx-4, nep-11, nep-21, nep-26, nhr-1, nhr-40, nlr-1, npr-2, nrx-1, nssp-70, olrn-1, pag-3, pde-1, pde-4,
pef-1, pghm-1, pitp-1, plc-1, plx-2, ptl-1, ptp-1, ptp-3, qui-1, rbf-1, rga-6, rgs-6, rhgf-1, rig-3, rpy-1, sad-1, seb-3, sem-4, shk-1, shw-1, sipa-1, slo-1, sma-9, snt-4, sol-1,
srsy-2, sto-2, syd-1, syg-1, T12A7.2, T13H5.1, T28D6.4, tag-180, tbc-16, tmc-1, tpa-1, trk-1, twk-17, twk-43, tyra-3, unc-1, unc-10, unc-103, unc-104, unc-14, unc-18, unc-2, unc-36, unc-41, unc-43,
unc-44, unc-53, unc-58, unc-7, unc-70, unc-73, unc-77, unc-79, unc-80, unc-86, unc-9, vab-3, W03G11.4, W05H12.1, Y43F8C.3, Y54G2A.26, Y64G10A.7, Y73F8A.5, Y9C2UA.1, zag-1, ZC581.9, zfh-2, zfp-1, ZK265.7, ZK287.1

Gene set: regulation of pharyngeal pumping (GO:0043051)
